Transcription factor: ZNF274 (zinc finger protein 274)
Species: Homo sapiens
Database: ChEA3, Enrichr query co-occurrence library
Content: the 300 genes that most often appear with the factor in gene lists submitted for enrichment analysis

Co-occurring genes (299):
EGR1, BHLHE40, NCOA3, HOOK2, GADD45A, JUN, CDKN1A, DDIT4, ATF3, FOS, JUNB, DUSP12, KLF6, MYC, PXDN, SGK1, NFIL3, COLEC11, ZFP36, POLR1G, KLF4, GADD45B, CTDSP2, LRIG1, PPP1R15A,
CEBPB, BCL6, HMOX1, RGS2, STAT1, TSC22D3, PDPK1, EFNA2, POLR1B, DUSP6, SQSTM1, XBP1P1, DDIT3, NFKBIA, TRIB1, RELB, AURKB, GDF15, PRNP, BAG3, HERPUD1, STAT3, CD44, DNAJB1, MAFF,
TGIF1, FOXO3, DDR2, TRAF3, TXNIP, ETS1, IER3, FOSL1, ARID5B, DUSP5, CEBPD, VEGFA, MRTFA, CXCR4, PLPPR3, INSIG1, GATD3, TP53, PMAIP1, RHOB, CITED2, EIF5, NFE2L2, NR3C1, CELSR1,
PRSS23, SLC38A1, THBS1, HOOK1, FYN, UPP1, SERPINE1, KDM5B, VSIG2, SERPINB8, BTG1, GNPDA1, PKN1, SMAD3, ID2, ETS2, IRS2, CEMIP2, TIPARP, TRIB3, SOCS2, PTGS2, S100A4, MKNK2, CHEK2,
MTHFD2, IRF7, PCK2, BTG2, ITM2C, CIRBP, FHL2, NFKB2, IGF1R, HSPA8, SATB1, TES, MXD1, KLF10, CCN2, ID3, IFRD1, LGALS3, ID1, IGFBP3, CCND1, HIF1A, IRF9, JUND, CFLAR,
B3GNT2, SMAD7, VIM, SERTAD1, CSTB, HMGCS1, CHAC1, SMIM29, TRIM28, PCDHB16, NRIP1, EPRS1, PRKCSH, FOSB, MEF2C, NR4A1, ICAM1, FEM1C, EZH2, DUSP4, AKAP12, SOCS3, PPARG, IRF1, REXO2,
CSRNP1, FANCA, MELTF, FOSL2, ZSCAN18, TXNRD1, DUSP3, MCL1, CDK6, KDM6B, CLIC4, CBLB, ATF5, SLC1A4, NOTCH1, MCM2, ADM, KDM3A, KLF2, SIRT1, ARRDC3, NDRG1, HBEGF, TNIP1, SLC38A2,
NFKBIZ, LONP1, S100A10, SESN2, YPEL5, ARL4C, SLC7A5, PYGL, PGF, SOX4, TNFAIP3, LCOR, MBNL1, CHD7, HHAT, ARHGEF2, WSB1, MAT2A, IER2, GRB10, JMJD6, SLC3A2, IFIT3, ITPR1, BMAL1,
STC2, GRN, LGALS3BP, MYLK, HSPB1, GCLC, SRCAP, OPTN, GNAS, SMC4, DMTF1, CXXC1, AHNAK, PFKFB3, TOB1, BRIP1, TNFRSF12A, BCAR3, ANXA1, DNMT1, PITRM1, OSER1, SLC7A11, ADGRG1, CYTH1,
CEBPA, EGR2, NEDD9, PPARD, NPC1, JARID2, SLC2A3, NAMPT, ERRFI1, GATA2, FAT1, IER5, GFPT1, ANKRD10, PGAP3, POLR2D, TUBB6, CASP7, FOXO1, PLSCR1, PMEPA1, ARID3A, FZD7, B2M, MACF1,
TGFBR2, CHORDC1, BAMBI, SQOR, ASNS, LDLR, HSPA2, TSC22D1, RAB31, NEURL1, DNPEP, ABCA1, MLF2, ZFHX3, IDI1, HMGCR, MXI1, ZNF91, MAFB, TLE1, CORO1A, PRPF38B, BNIP3L, EP300, RUNX1,
NFKBIE, ZFP36L2, ZEB1, CA2, PTP4A3, MDM4, PDE4DIP, TSC22D2, PLIN2, HSPH1, PARP12, LGALS8, APP, MSH6, CD55, TIMP2, IRS1, ATP1B1, JAG1, DLEC1, DGKA, PPY, PTP4A1, GTF2B
